Organism: Danio rerio
Source: Gene Ontology annotations
Aspect: molecular function
Evidence codes: IEA electronic annotation

Genes annotated directly (2):
- secisbp2l (SECIS binding protein 2-like): enables, IEA
- slc75a1 (solute carrier family 75 member 1): enables, IEA

GO term: selenocysteine insertion sequence binding
Binding to a selenocysteine insertion sequence (SECIS), a regulatory sequence within mRNA which directs incorporation of a selenocysteine at a stop codon (UGA) during translation.
Identifier: GO:0035368
Synonyms: SECIS binding
Parent terms: is a mRNA binding
